Organism: Homo sapiens
Source: miEAA, NPInter mature

microRNAs (1):
hsa-miR-106a-3p

microRNA set: RP11-119K6.6
